Phenotype: decreased liver cholesterol level
Species: Mus musculus
Database: Mouse Genome Informatics, Mammalian Phenotype annotations of single-gene genotypes
Description: less than normal amount in the liver of the principal sterol of vertebrates and the precursor of many steroids, including bile acids and steroid hormones; it is a component of the plasma membrane lipid bilayer and of plasma lipoproteins and can be found in all animal tissues
Identifier: MP:0010026
Synonyms: decreased hepatic cholesterol level; reduced liver cholesterol level
Parent terms: is a decreased cholesterol level; is a abnormal liver cholesterol level

Genes whose perturbation gives this phenotype (25):
- Srebf2 (sterol regulatory element binding factor 2): Srebf2<lop13>/Srebf2<lop13> PMID:21858719
- Ndufa1 (NADH:ubiquinone oxidoreductase subunit A1): Ndufa1<tm1.1Nay>/Y PMID:28506826
- Npc1 (NPC intracellular cholesterol transporter 1): Npc1<nmf164>/Npc1<nmf164> PMID:22048958; Npc1<m1N>/Npc1<m1N> PMID:22048958
- Slc27a5 (solute carrier family 27 (fatty acid transporter), member 5): Slc27a5<tm1Asta>/Slc27a5<tm1Asta> PMID:16618416
- Foxo1 (forkhead box O1): Foxo1<tm2.1Dac>/Foxo1<tm2.1Dac> PMID:22055502
- C1qtnf1 (C1q and tumor necrosis factor related protein 1): C1qtnf1<tm1Lex>/C1qtnf1<tm1Lex> PMID:27555298
- C1qtnf2 (C1q and tumor necrosis factor related protein 2): C1qtnf2<tm1Lex>/C1qtnf2<tm1Lex> PMID:31439668
- Dennd5b (DENN domain containing 5B): Dennd5b<em1Smgo>/Dennd5b<em1Smgo> PMID:30837651
- Lncenc1 (long non-coding RNA, embryonic stem cells expressed 1): Lncenc1<em1Smoc>/Lncenc1<em1Smoc> PMID:33059001
- Ppard (peroxisome proliferator activator receptor delta): Ppard<tm1Jps>/Ppard<tm1Jps> PMID:15001574
- Scp2 (sterol carrier protein 2, liver): Scp2<tm1Usee>/Scp2<tm1Usee> PMID:11673458
- Nr1d1 (nuclear receptor subfamily 1, group D, member 1): Nr1d1<tm1Schb>/Nr1d1<tm1Schb> PMID:19721697
- Sik3 (SIK family kinase 3): Sik3<tm1Htake>/Sik3<tm1Htake> PMID:22662228
- Arv1 (ARV1 homolog, fatty acid homeostasis modulator): Arv1<tm1.2Geno>/Arv1<tm1.2Geno> PMID:29491146
- Dgat1 (diacylglycerol O-acyltransferase 1): Dgat1<tm1Far>/Dgat1<tm1Far> PMID:16595853
- Pex2 (peroxisomal biogenesis factor 2): Pex2<tm1Plf>/Pex2<tm1Plf> PMID:14673138
- Dnajc15 (DnaJ heat shock protein family (Hsp40) member C15): Dnajc15<Gt(RRN226)Byg>/Dnajc15<Gt(RRN226)Byg> PMID:23530063
- Fabp6 (fatty acid binding protein 6): Fabp6<tm1Lbal>/Fabp6<tm1Lbal> PMID:23251388
- P2ry13 (purinergic receptor P2Y, G-protein coupled 13): P2ry13<tm1Loma>/P2ry13<tm1Loma> PMID:20830789
- Or4m1 (olfactory receptor family 4 subfamily M member 1): Or4m1<em1Tshu>/Or4m1<em1Tshu> PMID:31230984
- Acot13 (acyl-CoA thioesterase 13): Acot13<tm1Deco>/Acot13<tm1Deco> PMID:22345407
- Npc1l1 (NPC1 like intracellular cholesterol transporter 1): Npc1l1<tm1Swa>/Npc1l1<tm1Swa> PMID:14976318
- Ilrun (inflammation and lipid regulator with UBA-like and NBR1-like domains): Ilrun<tm1a(KOMP)Wtsi>/Ilrun<tm1a(KOMP)Wtsi> PMID:32912065
- Stard10 (StAR related lipid transfer domain containing 10): Stard10<tm1Saaa>/Stard10<tm1Saaa> PMID:23200860
- Dhcr7 (7-dehydrocholesterol reductase): Dhcr7<tm1Gst>/Dhcr7<tm1Gst> PMID:11560960
